Gene list: GOBP_PERICYTE_CELL_DIFFERENTIATION
Species: Mus musculus
Database: MSigDB 2026.2.Mm, GO biological process
Description: pericyte cell differentiation
Exact source: GO:1904238

Members (11):
- Abcg2 (ATP binding cassette subfamily G member 2 (Junior blood group))
- Acta2 (actin alpha 2, smooth muscle, aorta)
- Cd34 (CD34 antigen)
- Epha2 (Eph receptor A2)
- Foxc2 (forkhead box C2)
- Gpr4 (G protein-coupled receptor 4)
- Notch1 (notch 1)
- Osr1 (odd-skipped related transcription factor 1)
- Pdgfb (platelet derived growth factor subunit B)
- Spi1 (Spi-1 proto-oncogene)
- Tgfb2 (transforming growth factor, beta 2)
